4-hydroxy-3-polyprenylbenzoate decarboxylase activity
Pseudomonas aeruginosa PAO1, Gene Ontology annotations

Catalysis of the reaction: a 4-hydroxy-3-(all-trans-polyprenyl)benzoate + H+ = a 2-(all-trans-polyprenyl)phenol + CO2.

Identifier: GO:0008694
Synonyms: 3-polyprenyl 4-hydroxybenzoate decarboxylase activity; 3-polyprenyl-4-hydroxybenzoate carboxy-lyase activity; polyprenyl p-hydroxybenzoate decarboxylase activity; PPHB decarboxylase activity
Parent terms: is a carboxy-lyase activity
Aspect: molecular function
Evidence codes: IBA biological aspect of ancestor; IEA electronic annotation

Genes annotated directly (2):
- PA0254 (hypothetical protein): enables, IBA
- PA5237 (3-octaprenyl-4-hydroxybenzoate carboxy-lyase): enables, IEA; IBA
